Organism: Macaca mulatta
Source: Gene Ontology annotations
Aspect: cellular component
Evidence codes: IEA electronic annotation

Genes annotated directly (2):
- POMT2 (protein O-mannosyltransferase 2): part of, IEA
- POMT1 (protein O-mannosyltransferase 1): part of, IEA

GO term: dolichyl-phosphate-mannose-protein mannosyltransferase complex
A complex that possesses dolichyl-phosphate-mannose-protein mannosyltransferase activity; usually includes members of the PMT1 and PMT2 protein subfamilies.
Identifier: GO:0031502
Synonyms: protein O-mannosyltransferase complex
Parent terms: is a mannosyltransferase complex; is a membrane protein complex; is a endoplasmic reticulum protein-containing complex; part of endoplasmic reticulum membrane
